Factor: Klf6 (Kruppel-like transcription factor 6)
Organism: Mus musculus
Source: ChIP-Atlas target genes
Method: ChIP-seq peaks within 1 kb of the transcription start site, averaged over public experiments; at most 1,000 genes are listed

Genes ranked by mean peak score (54):
Oasl1, Asmt, Sspn, Crebzf, Ankrd66, Exosc2, Tas2r134, Prss47, H4f16, Klf6, Fanci, Ifi44l, H2bc6, Ctnna3, Trim29, Ilf2, Trib3, Mettl14, Mynn, Etv3l, H4c1, Fbxo31, Ly6g6f, Rnase4, Polr3e,
Gas1, Ang, Fmc1, Tpcn2, Sacm1l, Agbl5, Ticrr, Tmem229a, Ndufs7, Eif4ebp2, Vgll4, H4c8, Acp6, Olfm5, Knl1, Slc38a5, Zfp317, Rad51d, Pak3, Cmas, Stau2, Alb, Lrrc74b, Mboat1, Zfp710,
Nfkbia, Pttg1, Il6, Mmp14
